HEY1 (hes related family bHLH transcription factor with YRPW motif 1)
Homo sapiens, ChEA3 tissue library, fibroblast

Content: genes co-expressed with the factor in samples of this tissue

Co-expressed genes (300):
BARHL2, POU4F1, ZNF768, PDX1, CDX2, NKX2-5, LBX1, E2F6P4, HOXD13, PRDM13, RHOXF1P3, DADB-110M10.7, XXBAC-BPG32J3.19, KRTAP19-1, EN2, RPS2, NKX2-4, ZNF703, AMOT, DUSP15, NUP62CL, RADX, CLEC4F, HMX1, ESX1,
RP6-24A23.6, CD207, FOXC1, NHLH2, IRS4, SMIM45, GPR27, RPL39, RHOXF1, HS6ST2, HOXB9, SHISA8, RPS4X, SPINK2, SPDYC, HAPLN2, CA2, CYP4F32P, CEBPG, CA8, MAGEB18, GBX1, CDC25A, CSNK1E, CDC7,
H1-0, FLT4, CKMT1B, PRSS30P, PYGL, CBY2, ZCCHC12, CRYGD, FOXN4, RPL41P2, TRAV19, RP11-364B14.3, TSC22D3, BCOR, FOXRED2, IGLVIVOR22-1, OLIG1, HELT, RNF138, EXO1, RHOXF1P1, EMD, TOMM20, SLAIN1, TUBBP5,
EEF1G, AP000936.1, MST1, RBM11, RPL4, MAPK15, PARP1, GSTM3P1, ZNF711, MAGEB2, CDT1, CSPG5, RAC3, COQ8A, CKMT1A, DHFR, USP1, PRRT4, PAN2, DMRT3, RPL36A, TAS2R2, CEBPA, DIPK1B, RPL29,
KLHL14, KRTAP19-3, SCML1, PAGE4, AK2, TAF5L, EZHIP, PLS3, ZNF24, DUSP9, YARS1, RPRD1A, BEX2, NUP133, MAZ, TMEM74B, SYNGR4, PRR14, FAM199X, LHX6, MST1P2, MNX1, ATF3, SLC44A5, HES4,
CRYGFP, LUZP4, CRYGC, MIEF1, BMP7, HDAC1, MYO3A, ZBTB33, HMGN1, RACK1, SNX10, SOWAHA, ATF4, TP73, OLIG2, ZBBX, VARS2, RPL3, NKRF, RPS6, ZNF503, TRAV18, GPC3, CCDC117, EMX1,
ZNF664, MZT1, MAGEA2B, DERL3, RP13-346H10.2, PPP1R8, CNPY1, DACH1, LRFN1, GRK6, ASNS, DCLRE1A, RPSA, ADCK2, DDX17, DDIT4, PHF10, MAPK8IP2, PROK2, NRARP, H2BW1, RASGEF1C, RP5-862P8.2, RBBP7, ABCC8,
PYCR2, CALCB, SESN2, RBBP4, NUP210, GLO1, AL589743.1, LBR, SERBP1, RPA2, HOOK1, RNF40, RPS18, ALDH5A1, PNMA8A, SDE2, ZBED10P, PDXP, TRAV8-6, RPL24, KHDRBS1, PRCC, CKB, AMBN, GDI1,
SEPHS2, LRATD2, DSC3, RFC5, ALX1, HIRIP3, C1orf35, RP11-392E22.5, RPL9, HOMER2P1, TBC1D4, LIN9, OBI1, RPL18, MAP7D2, SMC1A, MARCKSL1, RPL8, CRKL, HIC2, YTHDF2, FANCI, MYBL2, HNRNPA1, RPS7,
JAG2, FGF21, RRP1B, MRPL37, NUP205, ANKRD34B, RBM26, DPYSL5, ST13, YBX3, HTATSF1, C2orf72, AC073464.7, HOXD10, HOXC13, PYGO2, RPL7A, CYP4F33P, DIS3, MPI, OR13Z2P, EIF4EBP1, DTL, COL2A1, LUC7L2,
RPS8, DUS1L, RPS17, NBEAP3, ZRANB2, TIMCC, MDC1, HPCAL4, ISYNA1, MAML1, ELP1, DENND11, KCNJ4, ZCCHC3, TMEM106C, VGLL2, BEX5, DLX4, CDK2, DARS2, GLB1L2, EPB41, FBXL3, CCSAP, NCBP2L,
COCH, GOLGA2P7, FEN1, LMTK1, STOX1, BEX4, LIG1, TARBP1, DEAF1, XBP1, LONRF3, BP-2171C21.4, AGTPBP1, XCL2, AD000091.3, MPPED1, TMUB1, RPS10, SGSM3, GLA, PHF6, ARF1, GOLGA8T, PRMT6, LA16C-60H5.7
